Compound: Indole-3-carbinol
Species: Homo sapiens
Database: DSigDB
Evidence: ChEMBL activity

Targets (1):
- EHMT2 (euchromatic histone lysine methyltransferase 2): Potency 12589.3 nM
